Organism: Homo sapiens
Source: miEAA, GO Annotations mature

microRNAs (325):
hsa-let-7a-5p, hsa-let-7b-5p, hsa-let-7c-3p, hsa-let-7c-5p, hsa-let-7e-5p, hsa-let-7f-1-3p, hsa-let-7f-5p, hsa-let-7g-5p, hsa-let-7i-5p, hsa-miR-1-3p, hsa-miR-100-3p, hsa-miR-100-5p, hsa-miR-101-3p, hsa-miR-103a-3p, hsa-miR-103b, hsa-miR-105-5p, hsa-miR-106a-5p, hsa-miR-106b-5p, hsa-miR-107, hsa-miR-10a-5p, hsa-miR-10b-5p, hsa-miR-1207-5p, hsa-miR-1224-5p, hsa-miR-1246, hsa-miR-125a-5p,
hsa-miR-125b-1-3p, hsa-miR-125b-5p, hsa-miR-126-3p, hsa-miR-126-5p, hsa-miR-127-5p, hsa-miR-1271-5p, hsa-miR-1277-3p, hsa-miR-128-3p, hsa-miR-129-5p, hsa-miR-1298-5p, hsa-miR-130a-3p, hsa-miR-130b-3p, hsa-miR-132-3p, hsa-miR-132-5p, hsa-miR-133a-3p, hsa-miR-133b, hsa-miR-134-5p, hsa-miR-135a-3p, hsa-miR-135a-5p, hsa-miR-135b-5p, hsa-miR-136-5p, hsa-miR-137-3p, hsa-miR-138-5p, hsa-miR-139-5p, hsa-miR-140-5p,
hsa-miR-141-3p, hsa-miR-142-3p, hsa-miR-142-5p, hsa-miR-143-3p, hsa-miR-144-3p, hsa-miR-145-3p, hsa-miR-145-5p, hsa-miR-146a-5p, hsa-miR-146b-5p, hsa-miR-147a, hsa-miR-148a-3p, hsa-miR-148b-3p, hsa-miR-148b-5p, hsa-miR-149-3p, hsa-miR-149-5p, hsa-miR-150-5p, hsa-miR-151a-5p, hsa-miR-152-3p, hsa-miR-153-3p, hsa-miR-154-5p, hsa-miR-155-5p, hsa-miR-15a-3p, hsa-miR-15a-5p, hsa-miR-15b-5p, hsa-miR-16-5p,
hsa-miR-17-5p, hsa-miR-181a-5p, hsa-miR-181b-3p, hsa-miR-181b-5p, hsa-miR-181c-5p, hsa-miR-181d-5p, hsa-miR-182-5p, hsa-miR-183-5p, hsa-miR-185-3p, hsa-miR-185-5p, hsa-miR-186-5p, hsa-miR-187-3p, hsa-miR-188-3p, hsa-miR-188-5p, hsa-miR-18a-5p, hsa-miR-18b-5p, hsa-miR-1908-5p, hsa-miR-190b-5p, hsa-miR-191-5p, hsa-miR-192-5p, hsa-miR-193a-3p, hsa-miR-193b-3p, hsa-miR-194-5p, hsa-miR-195-5p, hsa-miR-196a-5p,
hsa-miR-198, hsa-miR-199a-3p, hsa-miR-199a-5p, hsa-miR-199b-3p, hsa-miR-199b-5p, hsa-miR-19a-3p, hsa-miR-19b-3p, hsa-miR-200a-3p, hsa-miR-200b-3p, hsa-miR-200c-3p, hsa-miR-200c-5p, hsa-miR-203a-3p, hsa-miR-204-5p, hsa-miR-205-3p, hsa-miR-205-5p, hsa-miR-206, hsa-miR-208a-3p, hsa-miR-208b-3p, hsa-miR-20a-5p, hsa-miR-20b-5p, hsa-miR-21-3p, hsa-miR-21-5p, hsa-miR-210-3p, hsa-miR-210-5p, hsa-miR-212-3p,
hsa-miR-214-3p, hsa-miR-215-5p, hsa-miR-217-5p, hsa-miR-218-5p, hsa-miR-219a-5p, hsa-miR-22-3p, hsa-miR-221-3p, hsa-miR-221-5p, hsa-miR-222-3p, hsa-miR-223-3p, hsa-miR-224-5p, hsa-miR-2355-5p, hsa-miR-23a-3p, hsa-miR-24-3p, hsa-miR-25-3p, hsa-miR-25-5p, hsa-miR-26a-5p, hsa-miR-26b-5p, hsa-miR-27a-3p, hsa-miR-27a-5p, hsa-miR-27b-3p, hsa-miR-27b-5p, hsa-miR-28-5p, hsa-miR-296-3p, hsa-miR-296-5p,
hsa-miR-298, hsa-miR-299-5p, hsa-miR-29a-3p, hsa-miR-29b-3p, hsa-miR-29c-3p, hsa-miR-29c-5p, hsa-miR-301a-3p, hsa-miR-301b-3p, hsa-miR-302a-3p, hsa-miR-302c-3p, hsa-miR-302d-3p, hsa-miR-30a-3p, hsa-miR-30a-5p, hsa-miR-30b-5p, hsa-miR-30c-2-3p, hsa-miR-30c-5p, hsa-miR-30d-5p, hsa-miR-30e-5p, hsa-miR-31-5p, hsa-miR-3148, hsa-miR-3173-3p, hsa-miR-32-3p, hsa-miR-320a-3p, hsa-miR-323a-3p, hsa-miR-326,
hsa-miR-328-3p, hsa-miR-329-3p, hsa-miR-330-3p, hsa-miR-335-5p, hsa-miR-338-3p, hsa-miR-338-5p, hsa-miR-339-5p, hsa-miR-33a-5p, hsa-miR-33b-5p, hsa-miR-342-5p, hsa-miR-345-5p, hsa-miR-346, hsa-miR-34a-5p, hsa-miR-34b-3p, hsa-miR-34b-5p, hsa-miR-34c-3p, hsa-miR-34c-5p, hsa-miR-361-3p, hsa-miR-361-5p, hsa-miR-3619-5p, hsa-miR-362-3p, hsa-miR-363-3p, hsa-miR-365a-3p, hsa-miR-365b-3p, hsa-miR-3661,
hsa-miR-371a-3p, hsa-miR-372-3p, hsa-miR-373-3p, hsa-miR-374a-5p, hsa-miR-374b-5p, hsa-miR-378a-3p, hsa-miR-378a-5p, hsa-miR-379-5p, hsa-miR-383-5p, hsa-miR-384, hsa-miR-3909, hsa-miR-409-3p, hsa-miR-410-3p, hsa-miR-411-5p, hsa-miR-423-3p, hsa-miR-423-5p, hsa-miR-424-5p, hsa-miR-425-5p, hsa-miR-429, hsa-miR-448, hsa-miR-449a, hsa-miR-451a, hsa-miR-455-3p, hsa-miR-455-5p, hsa-miR-4632-3p,
hsa-miR-4686, hsa-miR-483-3p, hsa-miR-483-5p, hsa-miR-485-5p, hsa-miR-486-3p, hsa-miR-487b-3p, hsa-miR-488-3p, hsa-miR-491-3p, hsa-miR-491-5p, hsa-miR-492, hsa-miR-493-3p, hsa-miR-494-3p, hsa-miR-495-3p, hsa-miR-497-5p, hsa-miR-498-5p, hsa-miR-499a-3p, hsa-miR-499a-5p, hsa-miR-501-5p, hsa-miR-503-5p, hsa-miR-505-3p, hsa-miR-506-3p, hsa-miR-508-3p, hsa-miR-508-5p, hsa-miR-509-3p, hsa-miR-511-5p,
hsa-miR-514a-3p, hsa-miR-515-3p, hsa-miR-515-5p, hsa-miR-517a-3p, hsa-miR-517b-3p, hsa-miR-517c-3p, hsa-miR-518a-5p, hsa-miR-518b, hsa-miR-518c-3p, hsa-miR-518d-5p, hsa-miR-519b-3p, hsa-miR-519d-3p, hsa-miR-519e-3p, hsa-miR-520a-3p, hsa-miR-520b-3p, hsa-miR-520c-3p, hsa-miR-520c-5p, hsa-miR-520d-3p, hsa-miR-520d-5p, hsa-miR-520e-3p, hsa-miR-520h, hsa-miR-526a-5p, hsa-miR-527, hsa-miR-543, hsa-miR-548c-3p,
hsa-miR-548d-5p, hsa-miR-548p, hsa-miR-551a, hsa-miR-552-5p, hsa-miR-5588-3p, hsa-miR-564, hsa-miR-572, hsa-miR-573, hsa-miR-582-5p, hsa-miR-588, hsa-miR-590-3p, hsa-miR-590-5p, hsa-miR-608, hsa-miR-6086, hsa-miR-613, hsa-miR-638, hsa-miR-639, hsa-miR-640, hsa-miR-644a, hsa-miR-650, hsa-miR-654-3p, hsa-miR-657, hsa-miR-659-3p, hsa-miR-661, hsa-miR-663a,
hsa-miR-665, hsa-miR-675-5p, hsa-miR-6869-5p, hsa-miR-708-5p, hsa-miR-758-3p, hsa-miR-767-5p, hsa-miR-769-5p, hsa-miR-873-5p, hsa-miR-876-3p, hsa-miR-877-3p, hsa-miR-885-3p, hsa-miR-892b, hsa-miR-9-3p, hsa-miR-9-5p, hsa-miR-920, hsa-miR-92a-1-5p, hsa-miR-92a-3p, hsa-miR-92b-3p, hsa-miR-93-5p, hsa-miR-935, hsa-miR-939-5p, hsa-miR-96-5p, hsa-miR-98-5p, hsa-miR-99a-5p, hsa-miR-99b-3p

microRNA set: mRNA base-pairing translational repressor activity (GO:1903231)
